# FOSBRETABULIN DISODIUM

Organism: Homo sapiens
Source: DGIdb

Targets (17):
- TUBB4B (tubulin beta 4B class IVb): inhibitor; ChEMBL
- TUBA4A (tubulin alpha 4a): inhibitor; ChEMBL
- TUBB2B (tubulin beta 2B class IIb): inhibitor; ChEMBL
- TUBB2A (tubulin beta 2A class IIa): inhibitor; ChEMBL
- TUBB6 (tubulin beta 6 class V): inhibitor; ChEMBL
- TUBA3C (tubulin alpha 3c): inhibitor; ChEMBL
- TUBA1C (tubulin alpha 1c): inhibitor; ChEMBL
- TUBA1B (tubulin alpha 1b): inhibitor; ChEMBL
- TUBB1 (tubulin beta 1 class VI): inhibitor; ChEMBL
- TUBA3E (tubulin alpha 3e): inhibitor; ChEMBL
- BCL2 (BCL2 apoptosis regulator): NCI
- BAX (BCL2 associated X, apoptosis regulator): NCI
- TUBA1A (tubulin alpha 1a): inhibitor; ChEMBL
- TUBB4A (tubulin beta 4A class IVa): inhibitor; ChEMBL
- TUBB3 (tubulin beta 3 class III): inhibitor; ChEMBL
- TUBB (tubulin beta class I): inhibitor; ChEMBL
- TUBB8 (tubulin beta 8 class VIII): inhibitor; ChEMBL
